Organism: Homo sapiens
Source: Rat Genome Database disease ontology annotations
Evidence codes: EXP inferred from experiment; IAGP association of genotype and phenotype; ISO sequence orthology

Genes annotated directly (26):
- FLI1 (Fli-1 proto-oncogene, ETS transcription factor): IAGP from ClinVar PMID:25741868
- PYCR1 (pyrroline-5-carboxylate reductase 1): IAGP from ClinVar PMID:19648921; IAGP from ClinVar PMID:25741868
- BLTP1 (bridge-like lipid transfer protein family member 1): IAGP from ClinVar PMID:25741868
- GBA1 (glucosylceramidase beta 1): IAGP from ClinVar PMID:10079102
- EP300 (EP300 lysine acetyltransferase): IAGP from ClinVar PMID:25741868
- DHCR7 (7-dehydrocholesterol reductase): IAGP from ClinVar PMID:11241839
- FREM1 (FRAS1 related extracellular matrix 1): EXP from CTD PMID:23221805
- GREB1L (GREB1 like retinoic acid receptor coactivator): IAGP from ClinVar PMID:25741868
- PAN2 (poly(A) specific ribonuclease subunit PAN2): IAGP from ClinVar
- UPK3A (uroplakin 3A): IAGP from ClinVar; IAGP from ClinVar PMID:25741868
- FRAS1 (Fraser extracellular matrix complex subunit 1): IAGP from ClinVar PMID:25741868
- BMP7 (bone morphogenetic protein 7): IAGP from ClinVar PMID:27657687
- MEFV (MEFV innate immunity regulator, pyrin): IAGP from ClinVar PMID:10090880
- WBP11 (WW domain binding protein 11): IAGP from ClinVar PMID:25741868
- ITGA8 (integrin subunit alpha 8): EXP from CTD; IAGP from ClinVar PMID:25741868
- BICC1 (BicC family RNA binding protein 1): IAGP from ClinVar PMID:25741868
- DDX3X (DEAD-box helicase 3 X-linked): IAGP from ClinVar PMID:22722829
- NPNT (nephronectin): IAGP from ClinVar PMID:25741868
- RET (ret proto-oncogene): EXP from CTD PMID:18252215; IAGP from ClinVar PMID:10646792; IAGP from ClinVar PMID:10980580; 6 more
- IFT25 (intraflagellar transport 25): IAGP from ClinVar
- TMCO1 (transmembrane and coiled-coil domains 1): IAGP from ClinVar PMID:25741868
- SIN3A (SIN3 transcription regulator family member A): IAGP from ClinVar
- CFTR (CF transmembrane conductance regulator): EXP from CTD PMID:11119745
- SALL1 (spalt like transcription factor 1): ISO PMID:11688560
- MT-ATP6 (mitochondrially encoded ATP synthase 6): IAGP from ClinVar PMID:16217706
- PUF60 (poly(U) binding splicing factor 60): IAGP from ClinVar PMID:18059478

Further genes annotated to more specific terms (3):
CTU2, FGF20, GFRA1

Disease: renal agenesis
A renal disease that is characterized by the failure of one or both kidneys to develop.
Identifier: DOID:14766
Synonyms: bilateral renal agenesis; hereditary renal agenesis; Hereditary Renal Aplasia; hereditary urogenital adysplasia; HRA; RENAL ADYSPLASIA
Parent terms: is a kidney disease; is a Urogenital Abnormalities
Child terms with annotated genes: bilateral renal aplasia (1); Renal Hypodysplasia/Aplasia 1 (4); Renal Hypodysplasia/Aplasia 4 (1); Renal Hypodysplasia/Aplasia 2 (1); Renal Hypodysplasia/Aplasia 3 (1); Microcephaly, Facial Dysmorphism, Renal Agenesis, and Ambiguous Genitalia Syndrome (1)
